# Charcot-Marie-Tooth disease type 4B3

Organism: Rattus norvegicus
Source: Alliance of Genome Resources disease annotations
Evidence codes: IEA electronic annotation

A Charcot-Marie-Tooth disease type 4 that has material basis in homozygous or compound heterozygous mutation in the SBF1 gene on chromosome 22q.

Associated genes (1):
- Sbf1 (SET binding factor 1): implicated via orthology, IEA based on SBF1 (Hsa), Sbf1 (Mmu)

Identifier: DOID:0110194
Synonyms: Charcot-Marie-Tooth disease, demyelinating, type 4B3; CMT4B3; SBF1-RELATED CONDITION
Parent terms: is a Charcot-Marie-Tooth disease type 4; is a autosomal recessive disease
